RBCK1
Homo sapiens, miEAA, miRTarBase mature

microRNAs (16):
hsa-miR-4658, hsa-miR-34a-5p, hsa-miR-654-5p, hsa-miR-124-3p, hsa-miR-6769b-5p, hsa-miR-6769a-5p, hsa-miR-1245b-3p, hsa-miR-574-5p, hsa-miR-514a-3p, hsa-miR-335-5p, hsa-miR-3659, hsa-miR-541-3p, hsa-miR-92a-2-5p, hsa-miR-5683, hsa-miR-514b-3p, hsa-miR-6790-5p
